# hatching gland cell

Organism: Danio rerio
Source: ZFIN single-gene phenotypes, by affected structure or process
Aspect: zebrafish anatomy

Genes whose perturbation gives this phenotype (7):
- klf17 (KLF transcription factor 17): (absent) klf17<uy21/+>; klf17<uy22/+> ZDB-PUB-190929-3; (absent) klf17<uy22/+>; klf17<uy23/+> ZDB-PUB-190929-3
- dns: (mislocalised) dns<te350/te350> ZDB-PUB-970210-12; (decreased size) dns<te350/te350> ZDB-PUB-970210-12
- tdgf1 (teratocarcinoma-derived growth factor 1): (absent) tdgf1<tz257/tz257> ZDB-PUB-970210-12; (absent) tdgf1<m134/m134> (AB) ZDB-PUB-970210-6
- xbp1 (X-box binding protein 1): (secretory granule decreased size) WT + MO1-xbp1 ZDB-PUB-070303-20; (secretory granule decreased amount) WT + MO1-xbp1 ZDB-PUB-070303-20
- cd63 (CD63 molecule): (secretory granule morphology) WT + MO3-cd63 ZDB-PUB-110609-30; (secretory granule decreased size) WT + MO3-cd63 ZDB-PUB-110609-30; (secretory granule movement quality) WT + MO3-cd63 ZDB-PUB-110609-30; 1 more
- ndr1 (nodal-related 1): (decreased amount) ndr1<cz35/cz35> ZDB-PUB-151104-3
- spint2 (serine peptidase inhibitor, Kunitz type, 2): (lateral plasma membrane decreased amount) TL + MO1-spint2 + MO2-spint2 ZDB-PUB-210409-12; (cell-cell adhesion disrupted) TL + MO1-spint2 + MO2-spint2 ZDB-PUB-210409-12; (cell-cell adhesion disrupted) spint2<fr49/fr49> (TL) ZDB-PUB-210409-12; 1 more

Identifier: ZFA:0009151
Synonyms: hatching gland cells
Parent terms: is a cell
